Organism: Caenorhabditis elegans
Source: WormEnrichr library GO Biological Process 2018
Set type: genes annotated to a Gene Ontology biological process

Genes (12):
- mtcu-1 (TrmE-type G domain-containing protein)
- nath-10 (RNA cytidine acetyltransferase)
- tut-1 (Cytoplasmic tRNA 2-thiolation protein 1)
- elpc-1 (Elongator complex protein 1)
- JC8.4 (CMP/dCMP-type deaminase domain-containing protein)
- dph-3 (DPH-type MB domain-containing protein;Diphthamide biosynthesis protein 3)
- F46B6.4 (Hflx-type G domain-containing protein)
- C35D10.12 (Methyltransferase type 11 domain-containing protein)
- elpc-3 (Elongator complex protein 3)
- mtcu-2 (Protein MTO1 homolog, mitochondrial)
- alkb-8 (Fe2OG dioxygenase domain-containing protein)
- tut-2 (Cytoplasmic tRNA 2-thiolation protein 2)

Gene set: tRNA wobble base modification (GO:0002097)
